# 2-oxo-hept-3-ene-1,7-dioate hydratase activity

Organism: Homo sapiens
Source: DisGeNET, curated associations
Class: Molecular Function

Associated genes (14):
- ACVRL1 (activin A receptor like type 1): score 0.30; GENOMICS_ENGLAND; 1 papers
- AQP1 (aquaporin 1 (Colton blood group)): score 0.30; GENOMICS_ENGLAND; 1 papers
- BMPR2 (bone morphogenetic protein receptor type 2): score 0.30; GENOMICS_ENGLAND; 1 papers
- CAV1 (caveolin 1): score 0.30; GENOMICS_ENGLAND; 1 papers
- ENG (endoglin): score 0.30; GENOMICS_ENGLAND; 1 papers
- GDF2 (growth differentiation factor 2): score 0.30; GENOMICS_ENGLAND; 1 papers
- KCNK3 (potassium two pore domain channel subfamily K member 3): score 0.30; GENOMICS_ENGLAND; 1 papers
- SMAD1 (SMAD family member 1): score 0.30; GENOMICS_ENGLAND; 1 papers
- SMAD4 (SMAD family member 4): score 0.30; GENOMICS_ENGLAND; 1 papers
- SMAD9 (SMAD family member 9): score 0.30; GENOMICS_ENGLAND; 1 papers
- TBX4 (T-box transcription factor 4): score 0.30; GENOMICS_ENGLAND; 1 papers
- SOX17 (SRY-box transcription factor 17): score 0.30; GENOMICS_ENGLAND; 1 papers
- ATP13A3 (ATPase 13A3): score 0.30; GENOMICS_ENGLAND; 1 papers
- EIF2AK4 (eukaryotic translation initiation factor 2 alpha kinase 4): score 0.30; GENOMICS_ENGLAND; 1 papers

UMLS: C1150929
